Gene list: epidermal cell differentiation (GO:0009913)
Species: Caenorhabditis elegans
Database: WormEnrichr library GO Biological Process GeneRIF
Set type: genes linked to the term through PubMed papers that mention both

Genes (36):
- aptf-2 (Transcription factor aptf-2)
- aptf-4 (Transcription factor aptf-4)
- bar-1 (Beta-catenin/armadillo-related protein 1)
- bro-1 (Core-binding factor subunit beta homolog bro-1)
- cdk-8 (Cyclin-dependent kinase 8)
- ceh-16 (Homeobox protein engrailed-like ceh-16)
- dbl-1 (Protein dbl-1)
- eff-1 (Protein kinase domain-containing protein)
- efl-1 (E2F/DP family winged-helix DNA-binding domain-containing protein)
- egl-43 (Zinc finger protein egl-43)
- elt-1 (GATA-type domain-containing protein;Transcription factor elt-1)
- elt-3 (Transcription factor elt-3)
- eps-8 (SAM domain-containing protein;SH3 domain-containing protein)
- frk-1 (Fer-related kinase 1)
- hbl-1 (C2H2-type domain-containing protein;Hunchback-like protein)
- hpl-2 (Chromobox protein homolog hpl-2)
- ilcr-2 (Interleukin cytokine receptor-related protein 2)
- kin-19 (Casein kinase I isoform alpha)
- let-23 (Receptor tyrosine-protein kinase let-23;receptor protein-tyrosine kinase)
- let-60 (Ras protein let-60)
- lin-1 (ETS domain-containing protein)
- lin-12 (lin-12/Notch intracellular domain)
- lin-22 (Helix-loop-helix protein lin-22)
- lin-3 (EGF-like domain-containing protein;Protein lin-3)
- lin-35 (Retinoblastoma-like protein homolog lin-35)
- lin-39 (Homeobox protein lin-39)
- mat-3 (Cell division cycle protein 23 homolog)
- nhr-25 (Nuclear hormone receptor family member nhr-25)
- pax-3 (Paired box protein 3 homolog)
- puf-9 (PUM-HD domain-containing protein)
- rab-7 (Ras-related protein Rab-7a)
- rol-3 (Protein roller-3)
- sax-7 (Fibronectin type-III domain-containing protein;Neuroglian)
- spe-39 (Spermatogenesis-defective protein 39)
- spon-1 (Spondin-1)
- sur-2 (Mediator of RNA polymerase II transcription subunit 23)
